# PMC2976970__F3

Organism: Homo sapiens
Source: Harmonizome dataset PFOCR Pathway Figure Associations 2023
Set type: pathway

Protein-protein interaction map of Notch transcription modifiers (Pathway Figure Optical Character Recognition, )

Genes (14):
- CDK8 (cyclin dependent kinase 8)
- CDK9 (cyclin dependent kinase 9)
- DMAP1 (DNA methyltransferase 1 associated protein 1)
- HEPH (hephaestin)
- MED17 (mediator complex subunit 17)
- MYB (MYB proto-oncogene, transcription factor)
- RPL19 (ribosomal protein L19)
- RPL6 (ribosomal protein L6)
- RPS17 (ribosomal protein S17)
- RPS9 (ribosomal protein S9)
- SIN3A (SIN3 transcription regulator family member A)
- SMG1 (SMG1 nonsense mediated mRNA decay associated PI3K related kinase)
- TTK (TTK protein kinase)
- UPF2 (UPF2 regulator of nonsense mediated mRNA decay)

Study: PMC2976970
Link: https://pfocr.wikipathways.org/figures/PMC2976970__F3.html
